# membranous glomerulonephritis

Organism: Drosophila melanogaster
Source: Alliance of Genome Resources disease annotations
Evidence codes: IEA electronic annotation

A type of glomerulonephritis that is characterized by the accumulation of immune deposits (COMPLEMENT MEMBRANE ATTACK COMPLEX) on the outer aspect of the GLOMERULAR BASEMENT MEMBRANE. It progresses from subepithelial dense deposits, to basement membrane reaction and eventual thickening of the basement membrane.

Associated genes (22):
- Cyp9h1 (Cytochrome P450 9h1): implicated via orthology, IEA based on Tbxas1 (Rno)
- Cyp9b1 (Cytochrome P450 9b1): implicated via orthology, IEA based on Tbxas1 (Rno)
- Cyp9b2 (Cytochrome P450 9b2): implicated via orthology, IEA based on Tbxas1 (Rno)
- hbs (hibris): marker via orthology, IEA based on Nphs1 (Rno)
- CG8507 (uncharacterized protein): implicated via orthology, IEA based on Lrpap1 (Rno)
- Nep1 (Neprilysin 1): implicated via orthology, IEA based on MME (Hsa)
- Nep4 (Neprilysin 4): implicated via orthology, IEA based on MME (Hsa)
- Cyp9f2 (Cytochrome P450 9f2): implicated via orthology, IEA based on Tbxas1 (Rno)
- Cyp9f3 (Cytochrome P450 9f3): implicated via orthology, IEA based on Tbxas1 (Rno)
- ldd (lipid droplet defective): marker via orthology, IEA based on Abca1 (Rno)
- Nep2 (Neprilysin 2): implicated via orthology, IEA based on MME (Hsa)
- dap (dacapo): marker via orthology, IEA based on Cdkn1b (Rno)
- Rho1 (Rho1): implicated via orthology, IEA based on Rhoa (Rno)
- Tsf2 (Transferrin 2): marker via orthology, IEA based on TF (Hsa)
- sns (sticks and stones): marker via orthology, IEA based on Nphs1 (Rno)
- SPARC (Secreted protein, acidic, cysteine-rich): marker via orthology, IEA based on Sparc (Rno)
- hh (hedgehog): marker via orthology, IEA based on SHH (Hsa)
- Mcr (Macroglobulin complement-related): marker via orthology, IEA based on A2m (Rno)
- Ask1 (Apoptotic signal-regulating kinase 1): marker via orthology, IEA based on Map3k5 (Rno)
- CG7497 (uncharacterized protein): marker via orthology, IEA based on Ptger3 (Rno)
- Cyp9c1 (Cytochrome P450 9c1): implicated via orthology, IEA based on Tbxas1 (Rno)
- mgl (Megalin): marker via orthology, IEA based on Lrp2 (Rno)

Identifier: DOID:10976
Synonyms: congenital membranous nephropathy due to fetomaternal anti-neutral endopeptidase alloimmunization; Extramembranous Glomerulopathy; Heymann Nephritis; idiopathic membranous glomerulonephritides; Idiopathic Membranous Glomerulonephritis; Idiopathic Membranous Nephropathy
Parent terms: is a glomerulonephritis; is a autoimmune disease
